Disease: Progressive retinal atrophy
Species: Homo sapiens
Database: DisGeNET, all sources
UMLS: C3669212
Class: Disease or Syndrome

Score below 0.1, mostly text-mined (6):
- CNGB1 (cyclic nucleotide gated channel subunit beta 1)
- GNAT1 (G protein subunit alpha transducin 1)
- GNAZ (G protein subunit alpha z)
- GUCA1A (guanylate cyclase activator 1A)
- SLC4A3 (solute carrier family 4 member 3)
- CCDC66 (coiled-coil domain containing 66)
